microRNA set: MYBL1
Species: Homo sapiens
Database: miEAA, miRTarBase mature

microRNAs (57):
hsa-miR-1229-3p, hsa-miR-126-5p, hsa-miR-1277-5p, hsa-miR-1304-3p, hsa-miR-1468-3p, hsa-miR-155-5p, hsa-miR-15a-5p, hsa-miR-185-5p, hsa-miR-190a-3p, hsa-miR-193b-3p, hsa-miR-221-3p, hsa-miR-3065-5p, hsa-miR-3162-5p, hsa-miR-3163, hsa-miR-3613-3p, hsa-miR-373-3p, hsa-miR-375-3p, hsa-miR-410-3p, hsa-miR-4275, hsa-miR-4306, hsa-miR-4433a-3p, hsa-miR-4433b-3p, hsa-miR-4510, hsa-miR-455-5p, hsa-miR-4644,
hsa-miR-4693-3p, hsa-miR-4768-3p, hsa-miR-4795-3p, hsa-miR-5000-5p, hsa-miR-5011-5p, hsa-miR-5192, hsa-miR-548aa, hsa-miR-548ac, hsa-miR-548aj-5p, hsa-miR-548ap-3p, hsa-miR-548aw, hsa-miR-548bb-3p, hsa-miR-548d-3p, hsa-miR-548f-5p, hsa-miR-548g-5p, hsa-miR-548h-3p, hsa-miR-548t-3p, hsa-miR-548x-5p, hsa-miR-548z, hsa-miR-574-5p, hsa-miR-592, hsa-miR-597-5p, hsa-miR-6127, hsa-miR-6129, hsa-miR-6130,
hsa-miR-6133, hsa-miR-6512-5p, hsa-miR-6731-5p, hsa-miR-6760-5p, hsa-miR-6873-5p, hsa-miR-7845-5p, hsa-miR-8085
